Organism: Drosophila melanogaster
Source: FlyEnrichr library GO Biological Process GeneRIF Predicted zscore
Set type: genes predicted for the term from their co-expression with genes already linked to it

Genes (91):
- 18w (18 wheeler)
- ab (abrupt)
- ac (achaete)
- ara (araucan)
- B-H2 (BarH2)
- bou (boudin)
- bowl (brother of odd with entrails limited)
- Cad96Ca (Cadherin 96Ca)
- Cad99C (Cadherin 99C)
- ci (cubitus interruptus)
- crb (crumbs)
- dally (division abnormally delayed)
- Dlish (Dachs ligand with SH3s)
- Dll (Distal-less)
- dlp (dally-like)
- Doc1 (Dorsocross1)
- Doc2 (Dorsocross2)
- dpp (decapentaplegic)
- drl (derailed)
- ds (dachsous)
- dunk (disrupted underground network)
- ec (echinus)
- ed (echinoid)
- Egfr (Epidermal growth factor receptor)
- en (engrailed)
- Eph (Eph receptor tyrosine kinase)
- esn (espinas)
- exd (extradenticle)
- eyg (eyegone)
- Fas3 (Fasciclin 3)
- fj (four-jointed)
- fng (fringe)
- ft (fat)
- fw (furrowed)
- fz2 (frizzled 2)
- Gfat1 (Glutamine:fructose-6-phosphate aminotransferase 1)
- GILT1 (Gamma-interferon-inducible lysosomal thiol reductase 1)
- Gli (Gliotactin)
- grh (grainy head)
- halo (halo)
- hbs (hibris)
- heph (hephaestus)
- hh (hedgehog)
- ihog (interference hedgehog)
- Inx2 (Innexin 2)
- Inx3 (Innexin 3)
- kkv (krotzkopf verkehrt)
- knk (knickkopf)
- Lac (Lachesin)
- lbl (ladybird late)
- magu (magu)
- mav (maverick)
- mirr (mirror)
- mth (methuselah)
- noc (no ocelli)
- Nrg (Neuroglian)
- Nrx-IV (Neurexin IV)
- nub (nubbin)
- nuf (nuclear fallout)
- nullo (nullo)
- numb (numb)
- ogre (optic ganglion reduced)
- pk (prickle)
- PKD (Protein Kinase D)
- qsm (quasimodo)
- rn (rotund)
- rols (rolling pebbles)
- salm (spalt major)
- salr (spalt-related)
- sano (serrano)
- sas (stranded at second)
- sc (scute)
- Sema2b (Semaphorin 2b)
- Ser (Serrate)
- shf (shifted)
- shg (shotgun)
- sinu (sinuous)
- so (sine oculis)
- sog (short gastrulation)
- tkv (thickveins)
- tld (tolloid)
- tnc (tenectin)
- Toll-7 (Toll-7)
- trn (tartan)
- uif (uninflatable)
- vari (varicose)
- vg (vestigial)
- wg (wingless)
- wit (wishful thinking)
- wnd (wallenda)
- zen (zerknullt)

Gene set: negative regulation of BMP signaling pathway by negative regulation of BMP secretion (GO:0038056)
